positive regulation of mini excitatory postsynaptic potential
Canis lupus familiaris, Gene Ontology annotations

Any process that increases the frequency, rate or extent of mini excitatory postsynaptic potential. Mini excitatory postsynaptic potential is a process that leads to a temporary increase in postsynaptic potential due to the flow of positively charged ions into the postsynaptic cell, induced by the spontaneous release of a single vesicle of an excitatory neurotransmitter into the synapse.

Identifier: GO:0061885
Parent terms: is a regulation of mini excitatory postsynaptic potential; is a positive regulation of excitatory postsynaptic potential
Regulates: positively regulates mini excitatory postsynaptic potential
Aspect: biological process
Evidence codes: IEA electronic annotation

Genes annotated directly (1):
- ADRB2 (adrenoceptor beta 2): involved in, IEA
